triglyceride lipase activity
Homo sapiens, Harmonizome dataset GO Molecular Function Annotations 2023

Catalysis of the reaction: triacylglycerol + H2O = diacylglycerol + a carboxylate. (Gene Ontology, GO_0004806)

Link: http://amigo.geneontology.org/amigo/term/GO:0004806
Set type: molecular function
Association: gene-molecular function associations from curated gene annotations
Measurement: association by literature curation

Genes (22):
AADAC, ABHD5, CEL, DAGLA, DAGLB, DDHD2, LCP1, LIPC, LIPE, LIPF, LIPG, LIPK, LIPM, LIPN, PNLIP, PNLIPRP1, PNLIPRP2, PNPLA1, PNPLA2, PNPLA3, PNPLA4, PNPLA5
